SNCA messenger RNA (SNCA mRNA)
Therapeutic Target Database, clinical trial target

Gene: SNCA
Synonyms: PARK1 (mRNA); NonA4 component of amyloid precursor (mRNA); NonA beta component of AD amyloid (mRNA); Non-A4 component of amyloid precursor (mRNA); Non-A beta component of AD amyloid (mRNA); NACP (mRNA)
Class: mRNA target
Function: Participates as a monomer in synaptic vesicle exocytosis by enhancing vesicle priming, fusion and dilation of exocytotic fusion pores. Mechanistically, acts by increasing local Ca(2+) release from microdomains which is essential for the enhancement of ATP-induced exocytosis. Acts also as a molecular chaperone in its multimeric membrane-bound state, assisting in the folding of synaptic fusion components called SNAREs (Soluble NSF Attachment Protein REceptors) at presynaptic plasma membrane in conjunction with cysteine string protein-alpha/DNAJC5. This chaperone activity is important to sustain normal SNARE-complex assembly during aging. Plays also a role in the regulation of the dopamine neurotransmission by associating with the dopamine transporter (DAT1) and thereby modulating its activity. Neuronal protein that plays several roles in synaptic activity such as regulation of synaptic vesicle trafficking and subsequent neurotransmitter release.

Drugs by highest clinical status
Phase 1: ION464
